# clathrin-coated vesicle

Organism: Danio rerio
Source: Gene Ontology annotations
Aspect: cellular component
Evidence codes: IBA biological aspect of ancestor; IEA electronic annotation; ISS sequence or structural similarity

A vesicle with a coat formed of clathrin connected to the membrane via one of the clathrin adaptor complexes.

Genes annotated directly (4):
- clvs2 (clavesin 2): is active in, IBA | located in, ISS; IEA
- dennd1a (DENN domain containing 1A): is active in, IBA | located in, IEA
- hip1rb (huntingtin interacting protein 1 related b): is active in, IBA | located in, IEA
- picalmb (phosphatidylinositol binding clathrin assembly protein b): is active in, IBA | located in, IEA

Genes annotated directly: is active in, IBA (4):
fcho1, fcho2, gpr107, hip1

Genes annotated directly: located in, IEA (24):
- dennd1b (DENN domain containing 1B)
- dennd1c (DENN domain containing 1C)
- dnajc6 (DnaJ heat shock protein family (Hsp40) member C6)
- dnm1b (dynamin 1b)
- dnm3a (dynamin 3a)
- gak (cyclin G associated kinase)
- heatr5b (HEAT repeat containing 5B)
- hip1ra (huntingtin interacting protein 1 related a)
- myo6a (myosin VIa)
- myo6b (myosin VIb)
- picalma (phosphatidylinositol binding clathrin assembly protein a)
- pik3c2a (phosphatidylinositol-4-phosphate 3-kinase, catalytic subunit type 2 alpha)
- rab35a (RAB35, member RAS oncogene family a)
- sh3bp4 (SH3-domain binding protein 4)
- sh3bp4a (SH3-domain binding protein 4a)
- si:ch211-200p22.4 (si:ch211-200p22.4)
- si:dkey-16l2.16 (si:dkey-16l2.16)
- snap91a (synaptosome associated protein 91a)
- tnk1 (tyrosine kinase, non-receptor, 1)
- tnk2a (tyrosine kinase, non-receptor, 2a)
- tnk2b (tyrosine kinase, non-receptor, 2b)
- vps33a (VPS33A core subunit of CORVET and HOPS complexes)
- vps41 (VPS41 subunit of HOPS complex)
- wu:fj42b12 (wu:fj42b12)

Further genes annotated to more specific terms (35):
emc3, ap2a1, ap1m1, ap2m1a, ap1g2, slc18a3b, spg21, zgc:101744, rab13, epn3b, cltcb, si:ch211-132f19.7, ap1s3a, cltcl1, atp6v0b, atp6v0a1b, dbnlb, ap3b2, lmbrd1, cltb, necap2, ap2m1b, aftpha, atp6v0ca, atp6v1h,
rab44, si:dkey-206f10.1, ap1m3, reep6, slc18a3a, epn1a, ap3b1a, inpp5f, cltca, atp6ap2

Identifier: GO:0030136
Parent terms: is a coated vesicle
Child terms with annotated genes: trans-Golgi network transport vesicle (14); clathrin-coated vesicle membrane (29); clathrin-coated endocytic vesicle (7)
